Organism: Homo sapiens
Source: Harmonizome dataset NURSA Protein Complexes
Set type: protein complex
Association: protein-protein complex associations by identification of protein in complex recovered using IP-MS
Measurement: protein complex by immuno-precipitation followed by mass spectrometry

Genes (338):
RPL11 EIF4A3 CLASP2 RAD50 SAMHD1 TPI1 LMNA NCAPD2 MSH6 DRG1 NR2C2 NDRG1 HSPA6 CCT2 ZC3HC1 NAP1L4 YWHAB NUP93 RPL7 CKAP5 PDCD6IP NELFCD DMAP1 HSP90AA1 TUBB
HNRNPK ACTG2 POLD2 TRIM28 DNAJA1 TRIP13 TUBB2A CD2BP2 DDX23 CAVIN3 ENPP2 RFC3 CDK9 CACYBP TRAFD1 KIF23 PATL1 GATAD2A CCT5 DUSP9 RANBP9 SMARCA5 EIF3A TOP2A MAP2K1
VAT1 SMC4 PRPF31 KPNB1 SNRNP40 PURB CSE1L BRCC3 PAXIP1 RFC1 POLR1C RPL10A BCLAF1 HSPA2 SMC2 NIBAN2 RFC5 SOS1 TARDBP KIFC1 TPX2 RPA2 KIF2C GBF1 CAVIN1
MATR3 STIP1 YWHAG DIDO1 GAPDH NPM1 XRCC6 RXRB XPO1 KNSTRN CTR9 EIF3E DSP TUBA1C KCNRG CCT8 GATAD2B ARHGEF2 FIP1L1 FASN IQGAP3 PIAS1 ELAVL1 TNPO2 SART1
RPA1 PTBP1 DDX17 TUBB7P HSP90B1 HLTF NONO PPP2R5D CTNNA1 UNC45A RPLP0 SCAF8 SSB GCN1 PDXDC1 DNM1L DLST CTNND1 NUP107 RACGAP1 RBBP4 IQGAP1 ADH1C SFPQ SKIC8
EIF3F PSME2 CCT6A DDX52 EEF1G SNRNP200 ADGRL3 HSPA8 ZSWIM5 TFAP4 CNOT1 DOCK8 EEF1A2 ATXN10 TUBA3E CCT4 POLDIP3 RBBP7 SMC1A EFTUD2 SFXN3 EIF3K MYO1F MAP2K2 MLH1
PDS5A TRIM25 CAND1 CNOT11 RFC4 HCFC1 HDAC1 KDM2A GTSE1 DIAPH1 MTA2 HAPLN4 DDX6 CHD4 MYH11 DDIT4 ABCF3 TUBGCP3 HNRNPM CDC7 ATG3 RUVBL2 UBE2S MYH9 CCAR2
U2SURP TCP1 CDKN2AIP RANGAP1 ANXA1 HNRNPLL KHDRBS1 YRDC ECT2 DDX5 PSME3 CCDC88A USP39 UBA5 OR13H1 HSPB1 CDC42EP4 HSPA1B SPR PHGDH WIZ FKBP4 KPNA6 GTF2I RIF1
TUBA4A CCT7 YWHAE NFIA PRDX1 TP53BP1 SEPTIN9 HUWE1 EIF4G1 ETS2 DDX19A SMC3 INTS1 UBE2K EIF3C ACTL6A API5 TRUB1 KHSRP PUF60 S1PR4 TUBB4B RASGRP3 GPI TLK1
CUL4B ANLN ACTG1 PRPF3 EIF3L RAVER1 ARHGAP1 ENO1 CLASP1 STAT5B EIF4A1 PNO1 HNRNPF SEPTIN2 FHL2 NACC1 HSP90AB1 ANAPC7 SMARCC2 UBAP2L KIF14 WAPL SMARCE1 QKI TLN1
UBA52 FUBP1 TLK2 KIF22 IPO9 DNAI4 PIAS3 TKT VPS53 RFC2 PLIN3 WDR82 FAM171B GAPVD1 ZNF148 MAD1L1 RFX5 EIF2S1 DYNC1H1 DDX39A PSMC2 COPB1 MOB1A NUP205 DDX46
SF3B1 DDX3Y PCBP3 NFATC2IP CNN2 IPO4 ZNF225 WRNIP1 NUMA1 SHC2 DDX3X PAF1 SBNO1 UMPS YWHAZ LUC7L2 NELFB PCBP1 PRPF6 RUVBL1 HSPD1 NUCLEOLIN OXSR1 B3GLCT NUDC
VIM PRPF4 U2AF1 TUBB6 SYDE1 LDHA HSPA1L FEN1 PCBP2 KPNA1 SMARCD1 KPNA2 EIF4A2 CCNB1 PARP1 HELLS CPSF6 HNRNPU HAT1 NES DNM2 UBR4 EEF1A1 RBM39 PRPF8
TANC1 COASY NUP160 HNRNPH1 TMPO ICE1 MDM4 CAPG CNOT9 ARHGAP35 MAGED2 HSPA5 SP1

Gene set: BL6657 (GRLF1)
